Disease: Stage IV Cutaneous Melanoma AJCC v6 and v7
Species: Homo sapiens
Database: DisGeNET, all sources
UMLS: C4520732
Class: Neoplastic Process

Score 0.1 to 0.3 (1):
BRAF

Score below 0.1, mostly text-mined (25):
- IL2 (interleukin 2)
- CTLA4 (cytotoxic T-lymphocyte associated protein 4)
- NRAS (NRAS proto-oncogene, GTPase)
- SMUG1 (single-strand-selective monofunctional uracil-DNA glycosylase 1)
- CD274 (CD274 molecule)
- XIAP (X-linked inhibitor of apoptosis)
- BMP2 (bone morphogenetic protein 2)
- CTAG1B (cancer/testis antigen 1B)
- MLANA (melan-A)
- HLA-A (major histocompatibility complex, class I, A)
- HLA-DOA (major histocompatibility complex, class II, DO alpha)
- IL10 (interleukin 10)
- NCAM1 (neural cell adhesion molecule 1)
- MAP2K7 (mitogen-activated protein kinase kinase 7)
- S100A1 (S100 calcium binding protein A1)
- S100B (S100 calcium binding protein B)
- TRBV20OR9-2 (T cell receptor beta variable 20/OR9-2 (non-functional))
- TYR (tyrosinase)
- RNF123 (ring finger protein 123)
- BIRC7 (baculoviral IAP repeat containing 7)
- CTAG1A (cancer/testis antigen 1A)
- RTL1 (retrotransposon Gag like 1)
- LINC01194 (long independently transcribed non-coding RNA 1194)
- MIR137 (microRNA 137)
- MIR29C (microRNA 29c)
